# HMGA2 (high mobility group AT-hook 2)

Organism: Homo sapiens
Source: ChEA3 tissue library, cervix
Content: genes co-expressed with the factor in samples of this tissue

Co-expressed genes (300):
ZNF732, QRFPR, DCBLD2, RSPO4, INPP4B, FLRT3, NETO1, KCNQ5, RIPPLY2, GABRA5, GPAT2, ESX1, ITGA6, LAMA3, EMB, PTHLH, MATN3, CTSV, LHX1, ARB2BP, PTBP3, STEAP1B, RAB38, CTCFL, TGFA,
RPS26P4, BNIP3P17, LRRC8C, NKX1-2, PSMC1P9, ZNF878, FBXL21P, HMGA1P1, MYH16, FGF5, GYG1P1, PPP1R14C, SLITRK6, OVOL2, KRT19P1, MYO1B, FAM3C2P, LAMC2, AJAP1, NKX2-4, AC087762.1, ASIC2, ANKRD20A10P, COL22A1, EFNB2,
BCRP4, SORCS3, TBX18, TRNP1, KDF1, KHSRPP1, EVA1A, BEX1, FST, CDC50B, BNC1, ADGRF4, STEAP1, VSTM2L, ARL4C, CDH3, THBS1, ELAVL2, FLRT2, S100A14, CDHR1, PHYHIPL, ZBED2, OR2W3, RPL7AP28,
APCDD1L, F3, ALDH1A3, GJB2, LHX6, MRGPRX3, MRPL30P1, PRNP, MBOAT2, PCDHAC1, ACTG1P11, ACTG1P2, GALNT3, CYGB, LL0XNC01-221F2.2, RPSAP52, HTR1B, PSPC1P2, CDS1, BEX2, PRR18, PPIAP9, SERPINB5, STK24P1, SH2D5,
FGFBP1, CGB8, RP11-402P6.12, ALCAM, CST6, WIF1, RBM46, C1orf116, FERMT1, ARHGAP29, ZNF518B, XDH, GYG1P3, OSTF1P1, PNLIPRP3, HSPE1P3, NRCAM, SERPINB7, EMP1, RP11-478C6.6, COL17A1, DUX4L34, CTSC, AC008522.1, SERPINB2,
NAA50, HNRNPA1P8, HTR7, RGS20, GPR180, MAGEE1, MOB3B, B3GNT5, MMP1, EEF1A1P1, ARRDC4, P2RY2, GSTP1, ISM2, INSYN2B, ANXA2, CTC-454I21.3, CAMK2N1, SUPT16HP1, TMEM125, HNRNPA1P26, NPBWR1, RP11-420K14.3, PAK2, TFPI2,
CPNE4, RP11-478C6.5, C14orf39, FHOD3, LPAR3, C18orf54, AD000091.3, HNRNPA1P33, AC079776.4, PLPPR5, BMS1P15, RP11-83M16.3, GPR19, FAM3C, SPCS3, RP11-1070B7.2, IGKV1OR-2, CNTN1, CDC42, PAQR9, ACTBL2, ARMC10P1, CNTNAP3P2, BMS1P13, AC005336.4,
NEFHP1, GINS1, YWHAZ, AFAP1L2, GS1-44D20.1, EPCAM, HSD17B3, HMGN2P31, ZNF542P, EPHB2, ITGB6, DCK, PCNPP3, XIRP2, MAP3K9, IGFBPL1, PTPN1, ELOVL4, ARF6, MTSS1, FDX1P1, S100A2, PTPRZ1, RMI1, NET1,
SDR42E1, LDHAP5, RPL36AP15, CYP24A1, SLFN13, CAP1, ZNF560, TSPAN1, SLC2A9, TMA16P1, HAS2, GPR87, EEF1A1P27, TP63, ZNF658B, UAP1, BMAL2, ITCH, ARSI, CCND1, VAPB, CGB7, ARL6, STK39, FOXD1,
GOLT1A, NAA20, RP11-295P22.2, BLCAP, PRKCQ, CDH1, KRT6A, SOX9, VEGFC, RP11-665C16.9, ANXA8, YWHAB, GALNT14, PTPN20CP, CNN2P4, BNIP3P4, CAV1, CNN2P1, PDCL3P3, TUBAL3, IGF2BP2, CCND2, RP4-742C19.12, OCIAD2, DSG2,
PFN2, CLDN7, STK24, RP11-1365D11.1, NHLRC1, MAJIN, PLS1, ANXA2P1, ETS1, RP11-1378G18.1, NIPAL1, GNPNAT1, ZNF658, GCK, UBE2K, PCDHA11, AC008268.2, BTBD7, B4GALT6, AC004556.1, EDARADD, WNT7A, FKBP1A, SRC, CRYBG1,
GRIP1, SOX15, RP11-82H13.2, RAP1GDS1, SSR3, CAV2, MDFI, GCNT1, HCG4, RPL41P2, ABCA11P, PLXNA2, AC007919.18, CTSE, KRT79, PCDHGC5, MCC, KPNA3, HNRNPUL2, KRTAP2-3, GSTCD, PREP, GS1-184P14.2, CD2AP, ANXA1
